Organism: Rattus norvegicus
Source: Rat Genome Database disease ontology annotations
Evidence codes: ISO sequence orthology; ISS sequence or structural similarity

Genes annotated directly (3):
- Aire (autoimmune regulator): ISO from CTD; ISO from OMIM; ISO from ClinVar PMID:10084559; 1 more
- Gh1 (growth hormone 1): ISO PMID:22506635
- Ghrh (growth hormone releasing hormone): ISO PMID:22506635

Disease: autoimmune polyendocrine syndrome type 1
An autoimmune polyendocrine syndrome that is inherited in an autosomal recessive fashion, which is characterized by abnormal functioning of the immune system that causes auto-reactivity against endocrine organs.
Identifier: DOID:0050167
Synonyms: APS1; APS I; APS type 1; autoimmune polyendocrine syndrome type I, with or without reversible metaphyseal dysplasia; autoimmune polyendocrinopathy-candidiasis-ectodermal dystrophy; autoimmune polyendocrinopathy syndrome type 1
Parent terms: is a autoimmune polyendocrine syndrome
